morphogenesis of a polarized epithelium
Macaca mulatta, Gene Ontology annotations

The morphogenetic process in which the anatomical structures of a polarized epithelium are generated and organized. A polarized epithelium is an epithelium where the epithelial sheet is oriented with respect to the planar axis.

Identifier: GO:0001738
Synonyms: epithelial polarization
Parent terms: is a morphogenesis of an epithelium
Child terms with annotated genes: establishment of planar polarity (5); polarized epithelial cell differentiation (11)
Aspect: biological process
Evidence codes: IEA electronic annotation

Genes annotated directly (3):
- ACTB (actin beta): involved in, IEA
- IFT54 (intraflagellar transport 54): involved in, IEA
- ACTG1 (actin gamma 1): involved in, IEA

Further genes annotated to more specific terms (16):
A0A1D5QGH4, BRSK1, CAMSAP3, CDC42, INTU, MSN, MYO9A, NHERF1, OPHN1, PAFAH1B1, RHOA, SH3BP1, SYNE4, VANGL2, WDR1, ZDHHC7
